M1 macrophage:Peripheral Blood
Homo sapiens, Enrichr library CellMarker Augmented 2021

Set type: marker genes of a cell type
Resource: http://biocc.hrbmu.edu.cn/CellMarker/

Genes (20):
- CCR7 (C-C motif chemokine receptor 7)
- CD80 (CD80 molecule)
- CD86 (CD86 molecule)
- CXCL10 (C-X-C motif chemokine ligand 10)
- FCGR1A (Fc gamma receptor Ia)
- FCGR2A (Fc gamma receptor IIa)
- FCGR2B (Fc gamma receptor IIb)
- FCGR2C (Fc gamma receptor IIc (gene/pseudogene))
- FCGR3A (Fc gamma receptor IIIa)
- FCGR3B (Fc gamma receptor IIIb)
- IL15RA (interleukin 15 receptor subunit alpha)
- IL17RA (interleukin 17 receptor A)
- IL1R1 (interleukin 1 receptor type 1)
- IL2RA (interleukin 2 receptor subunit alpha)
- IL7R (interleukin 7 receptor)
- SELE (selectin E)
- SELL (selectin L)
- SELP (selectin P)
- TLR2 (toll like receptor 2)
- TLR4 (toll like receptor 4)
